Organism: Homo sapiens
Source: Harmonizome dataset GeneSigDB Published Gene Signatures
Set type: PubMedID
Association: gene-PubMedID associations by PubMedID of publication reporting gene signature
Measurement: association by data aggregation

Genes (47):
IL10, CXCL11, SCN3B, MT3, PLA2G2A, CCR2, PLA2G7, TNFSF10, TNFRSF4, BIRC3, NRP1, HMOX1, EGR1, HK2, IGFBP3, BNIP3, CACNA2D1, AQP5, TGFB2, IGFBP2, S100A9, NELL1, CCL2, ATP1A2, PFKFB1,
GZMB, FGFR3, CCL4, MYD88, SOD2, VEGFA, IL6, MTHFS, CXCR2, GSTM1, PRDX5, AQP4, IRF1, S100A8, ALDH1A1, PTGS2, FXYD6, TLR4, IAPP, FASLG, ITGB6, CXCL10

Gene list: 18060637-Table2
Study: PMID:18060637
Link: http://genesigdb.org/genesigdb/signaturedetail.jsp?signatureId=18060637-Table2
